positive regulation of translational termination
Drosophila melanogaster, Gene Ontology annotations

Any process that activates or increases the frequency, rate or extent of translational termination.

Identifier: GO:0045905
Synonyms: up regulation of translational termination; up-regulation of translational termination; upregulation of translational termination
Parent terms: is a regulation of translational termination; is a positive regulation of protein-containing complex disassembly; is a positive regulation of translation
Regulates: positively regulates translational termination
Aspect: biological process
Evidence codes: IBA biological aspect of ancestor; IDA direct assay; ISS sequence or structural similarity

Genes annotated directly (2):
- HemK2 (HemK methyltransferase 2): involved in, IDA PMID:38881530
- JMJD4 (Jumonji domain containing 4): involved in, ISS; IBA
